GO term: zymosterol biosynthetic process
Species: Mus musculus
Database: Gene Ontology annotations
Description: The chemical reactions and pathways resulting in the formation of zymosterol, (5alpha-cholesta-8,24-dien-3beta-ol).
Identifier: GO:0036197
Synonyms: zymosterol anabolism; zymosterol biosynthesis; zymosterol formation; zymosterol synthesis
Parent terms: is a sterol biosynthetic process; is a zymosterol metabolic process; is a secondary alcohol biosynthetic process
Aspect: biological process
Evidence codes: IBA biological aspect of ancestor; IDA direct assay; IGI genetic interaction; IMP mutant phenotype

Genes annotated directly (17):
- Fdps (farnesyl diphosphate synthetase): involved in, IDA PMID:23180723; IDA PMID:3189812
- Hmgcr (3-hydroxy-3-methylglutaryl-Coenzyme A reductase): involved in, IMP PMID:33109681; IDA PMID:36378328
- Pmvk (phosphomevalonate kinase): involved in, IMP PMID:33109681; IDA PMID:36378328
- Hsd17b7 (hydroxysteroid (17-beta) dehydrogenase 7): involved in, IMP (part of cholesterol biosynthetic process) PMID:18669642; IMP PMID:35128409
- Nsdhl (NAD(P) dependent steroid dehydrogenase-like): involved in, IMP PMID:10369263; IDA PMID:14506130; IMP PMID:23125191
- Sqle (squalene epoxidase): involved in, IMP PMID:38613784
- Lss (lanosterol synthase): involved in, IMP PMID:32101538
- Mvd (mevalonate (diphospho) decarboxylase): involved in, IMP PMID:33109681; IDA PMID:36378328
- Hmgcs1 (3-hydroxy-3-methylglutaryl-Coenzyme A synthase 1): involved in, IMP PMID:33109681; IDA PMID:36378328
- Lbr (lamin B receptor): involved in, IGI with Tm7sf2 PMID:18785926
- Fdft1 (farnesyl diphosphate farnesyl transferase 1): involved in, IMP PMID:10521476; IMP PMID:15793579
- Mvk (mevalonate kinase): involved in, IMP PMID:33109681; IDA PMID:36378328
- Acat2 (acetyl-Coenzyme A acetyltransferase 2): involved in, IMP PMID:33109681; IDA PMID:36378328
- Ch25h (cholesterol 25-hydroxylase): involved in, IBA
- Msmo1 (methylsterol monoxygenase 1): involved in, IMP PMID:23125191; IMP PMID:35128409; IBA
- Idi1 (isopentenyl-diphosphate delta isomerase): involved in, IDA PMID:3189812
- Cyp51 (cytochrome P450, family 51): involved in, IDA PMID:14630712
